Organism: Homo sapiens
Source: Harmonizome dataset LINCS Kinativ Kinase Inhibitor Bioactivity Profiles
Set type: chemical bioactivity profile
Association: kinase-chemical bioactivity profile associations by percent inhibition of kinase by small molecule in cell line
Measurement: chemical bioactivity

Positive association (52):
- FER (FER tyrosine kinase)
- PRKDC (protein kinase, DNA-activated, catalytic subunit)
- CDK2 (cyclin dependent kinase 2)
- RPS6KA2 (ribosomal protein S6 kinase A2)
- RPS6KA3 (ribosomal protein S6 kinase A3)
- MAP2K2 (mitogen-activated protein kinase kinase 2)
- CLK3 (CDC like kinase 3)
- STK24 (serine/threonine kinase 24)
- MAP2K1 (mitogen-activated protein kinase kinase 1)
- PRKAA2 (protein kinase AMP-activated catalytic subunit alpha 2)
- PRKAA1 (protein kinase AMP-activated catalytic subunit alpha 1)
- SMG1 (SMG1 nonsense mediated mRNA decay associated PI3K related kinase)
- STK10 (serine/threonine kinase 10)
- STK25 (serine/threonine kinase 25)
- STK26 (serine/threonine kinase 26)
- CDK9 (cyclin dependent kinase 9)
- MAP2K6 (mitogen-activated protein kinase kinase 6)
- IRAK4 (interleukin 1 receptor associated kinase 4)
- RPS6KA1 (ribosomal protein S6 kinase A1)
- AURKA (aurora kinase A)
- GCK (glucokinase)
- RPS6KA5 (ribosomal protein S6 kinase A5)
- PKN1 (protein kinase N1)
- CDK7 (cyclin dependent kinase 7)
- MAP2K3 (mitogen-activated protein kinase kinase 3)
- ABL1 (ABL proto-oncogene 1, non-receptor tyrosine kinase)
- CDK5 (cyclin dependent kinase 5)
- CHEK1 (checkpoint kinase 1)
- SLK (STE20 like kinase)
- EPHB3 (EPH receptor B3)
- CAMK4 (calcium/calmodulin dependent protein kinase IV)
- RPS6KA4 (ribosomal protein S6 kinase A4)
- LATS1 (large tumor suppressor kinase 1)
- CSK (C-terminal Src kinase)
- MTOR (mechanistic target of rapamycin kinase)
- PHKG1 (phosphorylase kinase catalytic subunit gamma 1)
- SYK (spleen associated tyrosine kinase)
- SGK3 (serum/glucocorticoid regulated kinase family member 3)
- EIF2AK4 (eukaryotic translation initiation factor 2 alpha kinase 4)
- CDK11A (cyclin dependent kinase 11A)
- PI4KA (phosphatidylinositol 4-kinase alpha)
- CDK8 (cyclin dependent kinase 8)
- PIK3C3 (phosphatidylinositol 3-kinase catalytic subunit type 3)
- MAST3 (microtubule associated serine/threonine kinase 3)
- MAP3K3 (mitogen-activated protein kinase kinase kinase 3)
- TYK2 (tyrosine kinase 2)
- GRK5 (G protein-coupled receptor kinase 5)
- MAP2K4 (mitogen-activated protein kinase kinase 4)
- CAMK2G (calcium/calmodulin dependent protein kinase II gamma)
- STK11 (serine/threonine kinase 11)
- FRK (fyn related Src family tyrosine kinase)
- SRPK1 (SRSF protein kinase 1)

Negative association (2):
- PRP4K (pre-mRNA processing factor kinase PRP4K)
- ULK1 (unc-51 like autophagy activating kinase 1)

Gene set: OTSSP167_MDA-MB-468
